PMC6305585 F3
Homo sapiens, Enrichr library PFOCR Pathways 2023

Study: PMC6305585
Set type: genes read from a pathway figure of a published paper
Resource: https://pfocr.wikipathways.org/

Genes (10):
RAP2A, SKP2, SLC22A3, IGFBP7, COPA, PCDH9, PODXL, AMFR, ACTN4, ADAM12
